Organism: Xenopus tropicalis
Source: Xenbase phenotype annotations

Genes whose perturbation gives this phenotype (1):
- ctnnbl1 (catenin beta like 1): morpholino injection PMID:14745953

Phenotype: abnormally necrotic neuroectoderm
An abnormally necrotic neuroectoderm.
Identifier: XPO:0140077
